Organism: Danio rerio
Source: ZFIN single-gene phenotypes, by affected structure or process
Aspect: biological process

Genes whose perturbation gives this phenotype (2):
- btbd6a (BTB domain containing 6a): (disrupted) WT + MO1-btbd6a + MO2-btbd6a ZDB-PUB-100311-1
- pnx (posterior neuron-specific homeobox): (disrupted) WT + MO1-pnx ZDB-PUB-030319-2

Further genes annotated to more specific terms (4):
- hes3 (hes family bHLH transcription factor 3)
- nlk1 (nemo-like kinase, type 1)
- med23 (mediator complex subunit 23)
- her8a (hairy-related 8a)

Phenotype: regulation of neurogenesis
Any process that modulates the frequency, rate or extent of neurogenesis, the generation of cells in the nervous system.
Identifier: GO:0050767
Parent terms: is a regulation of nervous system development; is a regulation of cell development
Regulates: regulates neurogenesis
Child terms with annotated genes: negative regulation of neurogenesis (4)
